Organism: Canis lupus familiaris
Source: Gene Ontology annotations
Aspect: molecular function
Evidence codes: IEA electronic annotation; ISS sequence or structural similarity

Genes annotated directly (2):
- ANPEP: enables, IEA; ISS
- NPEPPS: enables, IEA

GO term: alanyl aminopeptidase activity
Catalysis of the release of an N-terminal amino acid, preferentially alanine, from a wide range of peptides, amides and arylamides.
Identifier: GO:0016285
Synonyms: cytosol alanyl aminopeptidase activity
Parent terms: is a aminopeptidase activity
